Organism: Rattus norvegicus
Source: Gene Ontology annotations
Aspect: biological process
Evidence codes: IDA direct assay; ISS sequence or structural similarity

Genes annotated directly (2):
- Thy1 (Thy-1 cell surface antigen): involved in, IDA PMID:15093746
- Chp1 (calcineurin-like EF-hand protein 1): involved in, IDA PMID:12966074

Genes annotated directly: involved in, ISS (7):
- Ceacam1 (CEA cell adhesion molecule 1)
- Gskip (GSK3B interacting protein)
- Ppia (peptidylprolyl isomerase A)
- Ppial4d (peptidylprolyl isomerase A (cyclophilin A)-like 4D)
- Ptprc (protein tyrosine phosphatase, receptor type, C)
- Rb1 (RB transcriptional corepressor 1)
- Trib3 (tribbles pseudokinase 3)

Further genes annotated to more specific terms (12):
Adarb1 Apc Cdk5rap1 Cdk5rap3 Dnaja1 Errfi1 Lyn Mapk8ip1 Pdcd4 Rgs14 Srcin1 Zgpat

GO term: negative regulation of protein kinase activity
Any process that stops, prevents, or reduces the frequency, rate or extent of protein kinase activity.
Identifier: GO:0006469
Synonyms: down regulation of protein kinase activity; down-regulation of protein kinase activity; downregulation of protein kinase activity
Parent terms: is a negative regulation of protein phosphorylation; is a negative regulation of kinase activity; is a regulation of protein kinase activity
Child terms with annotated genes: negative regulation of protein kinase activity by regulation of protein phosphorylation (2); negative regulation of protein tyrosine kinase activity (3); negative regulation of protein serine/threonine kinase activity (8); negative regulation of cyclin-dependent protein kinase activity (2)
